# FAD diphosphatase activity

Organism: Homo sapiens
Source: Gene Ontology annotations
Aspect: molecular function
Evidence codes: IDA direct assay; IEA electronic annotation

Catalysis of the reaction: FAD + H2O = AMP + FMN.

Genes annotated directly (2):
- FLAD1 (flavin adenine dinucleotide synthetase 1): enables, IDA PMID:26277395; IDA PMID:31351152; IDA PMID:38688286; IEA
- NUDT6 (nudix hydrolase 6): enables, IDA PMID:37343711; IEA

Identifier: GO:0047884
Synonyms: FAD pyrophosphatase activity; FAD pyrophosphohydrolase activity
Parent terms: is a dinucleotide phosphatase activity
